Organism: Homo sapiens
Source: ChEA3 tissue library, cervix
Content: genes co-expressed with the factor in samples of this tissue

Co-expressed genes (300):
SESN2 DUS3L TRMT2A ZNF74 SLC2A8 RHBDD3 POLR3H MYBBP1A ZNF446 DHX30 TRIM28 ZNF48 ATXN7L3 THEM6 ZNF512B ASPNAT TRAF4 TP53I13 SCRIB FBXL6 POLRMT CLUH GPAA1 DAGLA TEPSIN
KRABD3 DRG2 PYCR3 SLC16A11 LZTR1 TAF6L INPP5E ARHGAP39 DGCR2 NDOR1 FAAP100 SLC16A13 TMEM259 KCNK5 MIIP VPS18 DVL2 CAPN10 USP19 YDJC WDR81 TRMU FBXO46 RAI1 DPH7
ZNF598 DHX34 ZBTB48 HES4 MPP3 SGSM2 KIF22 MBD3 RAB34 ZNF324 HROB SLC46A1 PCNX3 TRMT1 ARHGEF17 SLC12A4 LRRC14 HSF1 ZNF696 CBARP TEDC2 ELAC2 PARP10 GLI4 SMPD4
GHDC EP300 USP20 ATAD3B SH3GLB2 AXIN1 CHAC1 MAPK7 AARS2 SSC4D STK11IP POLG HDHD5 MIGA2 NPDC1 CHST3 ZNF335 TELO2 NECAB3 ZBTB47 SLC66A1 CPSF1 SNAPC4 ZFTRAF1 UBALD1
BIN1 CASKIN2 SIX5 EGLN2 PDCD11 MCM5 CICP5 CAMKK1 IFRD2 CDAN1 FASTK SLC29A2 SLC52A2 CC2D1B SLC25A25 SPOUT1 USP11 PNPLA6 PUF60 C8orf82 SLC1A5 BRAT1 GLTPD2 CNTROB CAMSAP1
PKD1 PELP1 HCN4 ZFYVE27 E4F1 PPRC1 PICK1 RECQL4 TARBP2 SELENOO ABCA3 PDF WDR6 MARCKSL1P1 CFAP119 KIF7 HIC2 THAP7 AGRN PLEKHG4 RCE1 NLE1 SHARPIN ZNF707 COQ8B
NCLN GRIK5 FAM53B ZNF575 BRD2 TRIM47 BOP1 TSEN54 ARMC5 LIME1 ASPSCR1 GNB1L MCIDAS SLC4A2 MIB2 STARD3 GTPBP2 LZTS2 TMEM234 JMJD4 TIGD5 ANAPC2 APBB3 MAN2C1 TIMM44
ZDHHC8 RABL6 PAXX PTGES2 CABIN1 FOXK2 ERCC2 KIF26A TBL3 OSBPL5 MID1IP1 HEXD EMID1 RANGAP1 EME2 PRR22 NT5C ADCK5 RAB11FIP3 TMEM201 ARVCF CENPV NAGLU CITED2 MZF1
QSOX2 NCDN DYNC2I2 PFAS HSD17B1 LLGL1 GPT ARFGAP1 IDUA C15orf62 FCSK HGH1 ZGLP1 IRF2BP1 TRIM27 ABHD17A CNNM3 RP11-175B9.2 RP11-1212A22.1 SLC6A9 COMTD1 CHPF TSPAN4 FBXW9 DUS1L
PPIL2 ZNF282 PEX5 AC145212.2 RHOT2 TERT FBXL19 DGCR6 TYSND1 ABTB2 RHPN1 GTF3C1 FASTKD4 YJU2B C22orf15 DXO CARNS1 REXO1 OBSL1 RRP12 FOXRED2 ZNF324B DPP7 MCAT TMEM250
HPS6 SPPL2B DCAF15 RP11-451F14.1 CUEDC1 BRD1 CLCN7 THPO MUS81 MRM1 PTDSS2 PVR DUSP8 EPHB4 CYBC1 SNX21 FAM53A AP5Z1 CENPT ZXDC NPAS1 PRAP1 TRAPPC14 OPLAH PKN3
CTD-2302E22.5 ZC3H3 CALML6 FSTL3 LRRC41 RPUSD1 EEF1D PIP4P1 TEX264 CELSR1 MAU2 ZNF213 B4GALNT4 AGAP3 GMPPB MRTFA AKR7A2P1 GRK6 PCYT2 FBXO31 PHYHIP NPEPL1 MST1 SCAP RFNG

Transcription factor: PATZ1 (POZ/BTB and AT hook containing zinc finger 1)
